# Genital dwarfism

Organism: Homo sapiens
Source: Enrichr library Rare Diseases GeneRIF Gene Lists
Set type: genes associated with a disease
Resource: https://www.ncbi.nlm.nih.gov/gene/about-generif

Genes (18):
BMPR1B DVL1 DVL3 FAM120C FGD1 FGFR3 GDF5 GPC3 H19 IGF2 IGSF1 KAT6B MOSPD1 NPR2 ROR2 TP53 TRIM37 WNT5A
